nuclear polyadenylation-dependent snoRNA catabolic process (GO:0071036)
Homo sapiens, miEAA, GO Annotations indirect mature

microRNAs (18):
hsa-miR-1281, hsa-miR-1304-3p, hsa-miR-1307-3p, hsa-miR-193b-3p, hsa-miR-222-3p, hsa-miR-30a-5p, hsa-miR-365a-3p, hsa-miR-4284, hsa-miR-4485-5p, hsa-miR-4638-5p, hsa-miR-4772-3p, hsa-miR-484, hsa-miR-5193, hsa-miR-6070, hsa-miR-6741-3p, hsa-miR-6791-3p, hsa-miR-6829-3p, hsa-miR-6890-3p
